# spliceosomal complex

Organism: Aspergillus nidulans FGSC A4
Source: Gene Ontology annotations
Aspect: cellular component
Evidence codes: IBA biological aspect of ancestor; IEA electronic annotation

Any of a series of ribonucleoprotein complexes that contain snRNA(s) and small nuclear ribonucleoproteins (snRNPs), and are formed sequentially during the spliceosomal splicing of one or more substrate RNAs, and which also contain the RNA substrate(s) from the initial target RNAs of splicing, the splicing intermediate RNA(s), to the final RNA products. During cis-splicing, the initial target RNA is a single, contiguous RNA transcript, whether mRNA, snoRNA, etc., and the released products are a spliced RNA and an excised intron, generally as a lariat structure. During trans-splicing, there are two initial substrate RNAs, the spliced leader RNA and a pre-mRNA.

Genes annotated directly (1):
- ANIA_04431 (KH domain-containing protein): colocalizes with, IBA

Genes annotated directly: part of, IEA (26):
ANIA_00632, ANIA_00714, ANIA_00767, ANIA_00917, ANIA_01495, ANIA_01635, ANIA_01759, ANIA_01802, ANIA_02007, ANIA_05535, ANIA_06681, ANIA_06735, ANIA_06906, ANIA_07014, ANIA_08001, ANIA_09085, ANIA_10719, ANIA_10966, cwc15, cwc2, ded1, LSM4, prp45, prp8, slt11,
syf2

Genes annotated directly: part of, IBA (17):
ANIA_08857, ANIA_01178, ANIA_01466, slu7, ANIA_09481, ANIA_09119, ANIA_01880, ANIA_00059, ANIA_02848, spp2, ANIA_07442, ANIA_10194, ANIA_10349, ANIA_06676, ANIA_00678, ANIA_04520, ANIA_02893

Genes annotated directly: part of, IBA; IEA (6):
ANIA_00133, ANIA_04032, ANIA_08015, ANIA_09362, cef1, lea1

Further genes annotated to more specific terms (61):
ANIA_07290 ANIA_01249 ANIA_10561 ANIA_02105 cyp10 ANIA_10963 cwc26 ANIA_01776 cyp1 ANIA_06903 ANIA_04244 ANIA_01758 ANIA_08038 ANIA_05098 ANIA_01188 ANIA_01992 ANIA_04721 LSM3 bbp ANIA_08841 ANIA_10484 ANIA_01363 ANIA_02420 syf1 ANIA_01260
ANIA_10835 cwc22 cwc25 ANIA_06501 ANIA_05827 cwc27 ANIA_01408 ANIA_06142 ANIA_10211 ANIA_01468 ANIA_05196 ANIA_05530 ANIA_01319 ANIA_03953 cyp8 ANIA_03937 ANIA_07291 ANIA_00442 hsp60 ANIA_05578 ANIA_06826 clf1 isy1 ANIA_10454 fal1
prp46 ANIA_01350 ANIA_04760 ANIA_04672 ANIA_04665 AN1951 ANIA_07447 cwc24 prp28 ANIA_05532 ANIA_04090

Identifier: GO:0005681
Synonyms: spliceosome complex
Parent terms: is a nuclear protein-containing complex; is a ribonucleoprotein complex
Child terms with annotated genes: U2-type spliceosomal complex (46); prespliceosome (18); precatalytic spliceosome (21); catalytic step 1 spliceosome (6); catalytic step 2 spliceosome (43); post-mRNA release spliceosomal complex (26); post-spliceosomal complex (3)
